Organism: Mus musculus
Source: Alliance of Genome Resources disease annotations
Evidence codes: IEA electronic annotation

Associated genes (10):
- Scn2a (sodium channel, voltage-gated, type II, alpha): implicated via orthology, IEA based on para (Dme)
- Scn9a (sodium channel, voltage-gated, type IX, alpha): implicated via orthology, IEA based on para (Dme)
- Scn5a (sodium channel, voltage-gated, type V, alpha): implicated via orthology, IEA based on para (Dme)
- Scn4a (sodium channel, voltage-gated, type IV, alpha): implicated via orthology, IEA based on para (Dme)
- Scn1a (sodium channel, voltage-gated, type I, alpha): implicated via orthology, IEA based on SCN1A (Hsa), para (Dme)
- Scn7a (sodium channel, voltage-gated, type VII, alpha): implicated via orthology, IEA based on para (Dme)
- Scn8a (sodium channel, voltage-gated, type VIII, alpha): implicated via orthology, IEA based on para (Dme)
- Scn10a (sodium channel, voltage-gated, type X, alpha): implicated via orthology, IEA based on para (Dme)
- Scn3a (sodium channel, voltage-gated, type III, alpha): implicated via orthology, IEA based on para (Dme)
- Scn11a (sodium channel, voltage-gated, type XI, alpha): implicated via orthology, IEA based on para (Dme)

Disease: generalized epilepsy with febrile seizures plus 2
A generalized epilepsy with febrile seizures plus that has material basis in heterozygous mutation in SCN1A on chromosome 2q24.3.
Identifier: DOID:0111294
Synonyms: GEFS+2; GEFS+, type 2; GEFSP2; generalised epilepsy with febrile seizures plus 2; generalised epilepsy with febrile seizures plus type 2; generalized epilepsy with febrile seizures plus, type 2
Parent terms: is a generalized epilepsy with febrile seizures plus
